PMC3858414-NIHMS492171-supplement-1.pdf-14-LCK LCK
Homo sapiens, Enrichr library Rummagene kinases

Study: PMC3858414
Set type: gene sets mined from supplementary tables of open-access papers
Resource: https://rummagene.com/

Genes (40):
- ABCG2 (ATP binding cassette subfamily G member 2 (JR blood group))
- ACAP1 (ArfGAP with coiled-coil, ankyrin repeat and PH domains 1)
- AMD1 (adenosylmethionine decarboxylase 1)
- APOBEC3B (apolipoprotein B mRNA editing enzyme catalytic subunit 3B)
- APOBEC3D (apolipoprotein B mRNA editing enzyme catalytic subunit 3D)
- APOBEC3F (apolipoprotein B mRNA editing enzyme catalytic subunit 3F)
- APOBEC3G (apolipoprotein B mRNA editing enzyme catalytic subunit 3G)
- APOBEC3H (apolipoprotein B mRNA editing enzyme catalytic subunit 3H)
- ARF3 (ARF GTPase 3)
- BAX (BCL2 associated X, apoptosis regulator)
- CASP1 (caspase 1)
- CD47 (CD47 molecule)
- CD83 (CD83 molecule)
- CDH3 (cadherin 3)
- CFLAR (CASP8 and FADD like apoptosis regulator)
- CLCA2 (chloride channel accessory 2)
- CYB5R4 (cytochrome b5 reductase 4)
- DHFR (dihydrofolate reductase)
- DHFR2 (dihydrofolate reductase 2)
- DSC2 (desmocollin 2)
- EREG (epiregulin)
- FCER1G (Fc epsilon receptor Ig)
- ILRUN (inflammation and lipid regulator with UBA-like and NBR1-like domains)
- IRF9 (interferon regulatory factor 9)
- KLK13 (kallikrein related peptidase 13)
- MAPRE1 (microtubule associated protein RP/EB family member 1)
- MR1 (major histocompatibility complex, class I-related)
- NEB (nebulin)
- OSBPL3 (oxysterol binding protein like 3)
- PANX1 (pannexin 1)
- PLEK (pleckstrin)
- PSMB9 (proteasome 20S subunit beta 9)
- PTX3 (pentraxin 3)
- SLC7A11 (solute carrier family 7 member 11)
- SMCHD1 (structural maintenance of chromosomes flexible hinge domain containing 1)
- SULF1 (sulfatase 1)
- TCL1A (TCL1 family AKT coactivator A)
- TENT5C (terminal nucleotidyltransferase 5C)
- TPX2 (TPX2 microtubule nucleation factor)
- TRIM38 (tripartite motif containing 38)
